Organism: Homo sapiens
Source: miEAA, NPInter mature

microRNAs (15):
- hsa-miR-483-3p
- hsa-miR-339-3p
- hsa-miR-675-3p
- hsa-miR-449a
- hsa-miR-34c-3p
- hsa-miR-296-3p
- hsa-miR-449b-3p
- hsa-miR-3141
- hsa-miR-564
- hsa-miR-4302
- hsa-miR-149-3p
- hsa-miR-4259
- hsa-miR-30b-3p
- hsa-miR-34a-3p
- hsa-miR-214-3p

microRNA set: IL17RC
